Pongo abelii: curated Gene Ontology annotations (part 20 of 20)
Source: UniProt-GOA
Evidence codes: IC inferred by curator; IDA direct assay; ISS sequence or structural similarity; NAS non-traceable author statement; ND no data

ubiquitin conjugating enzyme activity (molecular function, GO:0061631)
- UBE2N: enables, ISS
- UBE2G2: enables, ISS
- UBE2D3: enables, ISS

ubiquitin ligase complex scaffold activity (molecular function, GO:0160072)
- CUL5: enables, ISS

ubiquitin protein ligase activity (molecular function, GO:0061630)
- RNF2: enables, ISS
- RNF128: enables, ISS
- NEDD4L: enables, ISS
- RNF8: enables, ISS
- MARCHF7: enables, ISS
- RNF139: enables, ISS
- RNF185: enables, ISS
- MARCHF6: enables, ISS
- RNF34: enables, ISS
- OBI1: enables, ISS
- RNF212B: enables, ISS
- NSMCE1: enables, ISS
- MAEA: enables, ISS
- DTX3: enables, ISS
- RNF13: enables, ISS
- HECTD2 (Probable E3 ubiquitin-protein ligase HECTD2): enables, ISS
- UBE3D: enables, ISS
- PJA2: enables, ISS
- SH3RF1: enables, ISS
- UBE4A: enables, ISS
- TRIM16: enables, ISS

ubiquitin protein ligase binding (molecular function, GO:0031625)
- RNF40: enables, ISS
- SUMO1: enables, ISS
- DAZAP2: enables, ISS

ubiquitin-like ligase-substrate adaptor activity (molecular function, GO:1990756)
- ASB7: enables, ISS
- DCAF13: enables, ISS
- ASB11: enables, ISS
- FBXL2: enables, ISS
- CDK5RAP3: enables, ISS
- KLHL3: enables, ISS
- PCMTD1: enables, ISS

ubiquitin-like protein ligase binding (molecular function, GO:0044389)
- CDK5RAP3: enables, ISS

ubiquitin-modified protein reader activity (molecular function, GO:0140036)
- SQSTM1: enables, ISS

ubiquitin-protein transferase activity (molecular function, GO:0004842)
- RNF2: contributes to, ISS
- RNF40: contributes to, ISS
- RNF146: enables, ISS
- UBE2L3: enables, ISS
- UBE2N: enables, ISS
- KLHL20: contributes to, ISS
- TRIM5: enables, ISS
- UBE2G2: enables, ISS
- OBI1: enables, ISS
- RNF41: enables, ISS
- CHFR: enables, ISS
- RNF13: enables, ISS
- UBE2D3: enables, ISS

urate transmembrane transporter activity (molecular function, GO:0015143)
- SLC2A9: enables, ISS

uroporphyrinogen decarboxylase activity (molecular function, GO:0004853)
- UROD: enables, ISS

very-long-chain (3R)-3-hydroxyacyl-CoA dehydratase activity (molecular function, GO:0102158)
- HACD2: enables, ISS
- HACD3: enables, ISS

virus receptor activity (molecular function, GO:0001618)
- ACE2: enables, ISS

voltage-gated calcium channel activity (molecular function, GO:0005245)
- NCS1: enables, ISS

voltage-gated chloride channel activity (molecular function, GO:0005247)
- CLCN3: enables, ISS

voltage-gated potassium channel activity (molecular function, GO:0005249)
- KCNE1: NOT enables, ISS

water channel activity (molecular function, GO:0015250)
- AQP1: enables, ISS

water transmembrane transporter activity (molecular function, GO:0005372)
- AQP1: enables, ISS

wide pore channel activity (molecular function, GO:0022829)
- MPEG1: enables, ISS

xenobiotic transmembrane transporter activity (molecular function, GO:0042910)
- SLC31A1: enables, ISS
- SLC47A1: enables, ISS
- SLC22A8: enables, ISS
- SLC22A2: enables, ISS

zinc efflux transmembrane transporter activity (molecular function, GO:0022883)
- SLC39A9: enables, ISS

zinc ion binding (molecular function, GO:0008270)
- NAPEPLD: enables, ISS
- RNF2: enables, ISS
- CDO1: enables, ISS
- SIRT5: enables, ISS
- ZBTB48: enables, ISS
- GTF2B: enables, ISS
- RNF8: enables, ISS
- RPS29: enables, ISS
- RGN: enables, ISS
- TES: enables, ISS
- ADA2: enables, ISS
- SEC23A: enables, ISS
- BBOX1: enables, ISS
- BIRC5: enables, ISS
- MME: enables, ISS
- THAP1: enables, ISS
- BMI1: enables, ISS
- MT2: enables, ISS
- CYLD: enables, ISS
- PTGR2: NOT enables, ISS
- NUDT12: enables, ISS
- UBA5: enables, ISS
- USP33: enables, ISS
- CXXC5: enables, ISS
- ALAD: enables, ISS
- ENPP3: enables, ISS

zinc ion transmembrane transporter activity (molecular function, GO:0005385)
- SLC30A9: enables, ISS
- SLC39A14: enables, ISS
- SLC39A9: enables, ISS
- SLC39A6: enables, ISS
- SLC39A7: enables, ISS
- SLC39A13: enables, ISS

zinc:proton antiporter activity (molecular function, GO:0140826)
- SLC30A9: enables, ISS
- SLC30A3: enables, ISS
